Gene set: mpl
Species: Homo sapiens
Database: Harmonizome dataset GeneRIF Biological Term Annotations
Description: MPL proto-oncogene, thrombopoietin receptor. In 1990 an oncogene, v-mpl, was identified from the murine myeloproliferative leukemia virus that was capable of immortalizing bone marrow hematopoietic cells from different lineages. In 1992 the human homologue, named, c-mpl, was cloned. Sequence data revealed that c-mpl encoded a protein that was homologous with members of the hematopoietic receptor superfamily. Presence of anti-sense oligodeoxynucleotides of c-mpl inhibited megakaryocyte colony formation. The ligand for c-mpl, thrombopoietin, was cloned in 1994. Thrombopoietin was shown to be the major regulator of megakaryocytopoiesis and platelet formation. The protein encoded by the c-mpl gene, CD110, is a 635 amino acid transmembrane domain, with two extracellular cytokine receptor domains and two intracellular cytokine receptor box motifs . TPO-R deficient mice were severely thrombocytopenic, emphasizing the important role of CD110 and thrombopoietin in megakaryocyte and platelet formation. Upon binding of thrombopoietin CD110 is dimerized and the JAK family of non-receptor tyrosine kinases, as well as the STAT family, the MAPK family, the adaptor protein Shc and the receptors themselves become tyrosine phosphorylated. [provided by RefSeq, Jul 2008] (NCBI Entrez Gene Database, 4352)
Set type: biological term
Association: gene-biological term associations from literature-supported statements describing functions of genes
Measurement: association by literature curation

Genes (24):
APP ASXL1 CALR CBL CLOCK FH FLT3 IDH1 IDH2 JAK2 JAK3 KIT MIR28 MPL NUDC PML RUNX1 SRSF2 TET2 THPO TLR4 TPO U2AF1 VEGFA
